Organism: Homo sapiens
Source: Probes & Drugs

Targets (7):
- MTOR (mechanistic target of rapamycin kinase): biochemical pActivity 6.01; cellular pActivity 5.08
- PDCD1 (programmed cell death 1): cellular pActivity 6.28
- CD274 (CD274 molecule): cellular pActivity 6.28
- ATM (ATM serine/threonine kinase): biochemical pActivity 5.61
- PIK3CD (phosphatidylinositol-4,5-bisphosphate 3-kinase catalytic subunit delta): biochemical pActivity 4.44
- PIK3CA (phosphatidylinositol-4,5-bisphosphate 3-kinase catalytic subunit alpha): biochemical pActivity 4.54
- ATR (ATR checkpoint kinase): inhibitor; biochemical pActivity 7.46; cellular pActivity 7.46

Compound: ART0380
